negative regulation by host of viral genome replication (GO:0044828)
Mus musculus, miEAA, GO Annotations indirect mature

microRNAs (12):
- mmu-miR-5110
- mmu-miR-297a-5p
- mmu-miR-1933-3p
- mmu-miR-297c-5p
- mmu-miR-434-3p
- mmu-miR-27a-5p
- mmu-miR-717
- mmu-miR-3097-3p
- mmu-miR-297b-5p
- mmu-miR-5119
- mmu-miR-126a-5p
- mmu-miR-675-3p
